Organism: Homo sapiens
Source: DGIdb

Targets (8):
- ARAF (A-Raf proto-oncogene, serine/threonine kinase): inhibitor; GuideToPharmacology
- BRAF (B-Raf proto-oncogene, serine/threonine kinase): inhibitor; GuideToPharmacology, JAX-CKB
- HRAS (HRas proto-oncogene, GTPase): JAX-CKB
- MAP2K1 (mitogen-activated protein kinase kinase 1): JAX-CKB
- NRAS (NRAS proto-oncogene, GTPase): JAX-CKB
- RAF1 (Raf-1 proto-oncogene, serine/threonine kinase): inhibitor; GuideToPharmacology
- TP53 (tumor protein p53): JAX-CKB
- ZHX2 (zinc fingers and homeoboxes 2): TTD

Compound: LY3009120
